Organism: Rattus norvegicus
Source: Alliance of Genome Resources disease annotations
Evidence codes: IEA electronic annotation

Associated genes (1):
- Comp (cartilage oligomeric matrix protein): implicated via orthology, IEA based on Comp (Mmu)

Further genes annotated to more specific terms (7):
Cant1, Slc26a2, Col9a3, Col2a1, Col9a2, Col9a1, Matn3

Disease: multiple epiphyseal dysplasia
An osteochondrodysplasia that has material basis in defective cartilage mineralization into bone which results in irregular ossification centers of the located in hip or located in knee. The disease has symptom fatigue, has symptom joint pain.
Identifier: DOID:12721
Synonyms: epiphyseal dysplasia; MED; polyepiphyseal dysplasia
Parent terms: is a osteochondrodysplasia
Child terms with annotated genes: multiple epiphyseal dysplasia 5 (1); multiple epiphyseal dysplasia 4 (1); multiple epiphyseal dysplasia 7 (1); multiple epiphyseal dysplasia 1 (1); multiple epiphyseal dysplasia due to collagen 9 anomaly (3); multiple epiphyseal dysplasia with myopia and deafness (1)
